# GO0043627 response to estrogen stimulus

Organism: Mus musculus
Source: miEAA, miRWalk GO mature

microRNAs (26):
- mmu-let-7b-5p
- mmu-miR-103-3p
- mmu-miR-107-3p
- mmu-miR-122-5p
- mmu-miR-124-3p
- mmu-mir-132
- mmu-miR-132-3p
- mmu-miR-136-5p
- mmu-miR-15a-5p
- mmu-miR-17-5p
- mmu-miR-181a-5p
- mmu-miR-19b-3p
- mmu-miR-1a-3p
- mmu-miR-200a-3p
- mmu-miR-24-3p
- mmu-miR-26a-5p
- mmu-miR-297a-5p
- mmu-miR-29b-3p
- mmu-miR-301b-3p
- mmu-miR-324-3p
- mmu-miR-340-5p
- mmu-miR-425-5p
- mmu-miR-541-5p
- mmu-miR-758-3p
- mmu-miR-7b-5p
- mmu-miR-9-5p
